anaphase-promoting complex
Sus scrofa, Gene Ontology annotations

A ubiquitin ligase complex that degrades mitotic cyclins and anaphase inhibitory protein, thereby triggering sister chromatid separation and exit from mitosis. Substrate recognition by APC occurs through degradation signals, the most common of which is termed the Dbox degradation motif, originally discovered in cyclin B.

Identifier: GO:0005680
Synonyms: anaphase promoting complex; cyclosome
Parent terms: is a nuclear ubiquitin ligase complex; is a cullin-RING ubiquitin ligase complex
Aspect: cellular component
Evidence codes: IBA biological aspect of ancestor; IEA electronic annotation; ISS sequence or structural similarity

Genes annotated directly (8):
- ANAPC13 (anaphase promoting complex subunit 13): part of, IEA
- ANAPC7 (anaphase promoting complex subunit 7): part of, IBA; IEA
- CDC16 (cell division cycle 16): part of, IBA
- CDC20 (cell division cycle 20): colocalizes with, ISS | part of, IBA
- CDC20B (cell division cycle 20B): part of, IBA
- MAD2L2 (mitotic arrest deficient 2 like 2): colocalizes with, IEA
- UBE2C (ubiquitin conjugating enzyme E2 C): part of, IEA
- UBE2S (ubiquitin conjugating enzyme E2 S): part of, IEA

Genes annotated directly: part of, IEA; IBA (9):
- ANAPC1 (anaphase promoting complex subunit 1)
- ANAPC10 (anaphase promoting complex subunit 10)
- ANAPC11 (anaphase promoting complex subunit 11)
- ANAPC15 (anaphase promoting complex subunit 15)
- ANAPC16 (anaphase promoting complex subunit 16)
- ANAPC4 (anaphase promoting complex subunit 4)
- ANAPC5 (anaphase promoting complex subunit 5)
- CDC23 (cell division cycle 23)
- CDC26 (cell division cycle 26)
